NFYA
Homo sapiens, Harmonizome dataset NURSA Protein-Protein Interactions

nuclear transcription factor Y, alpha. The protein encoded by this gene is one subunit of a trimeric complex, forming a highly conserved transcription factor that binds to CCAAT motifs in the promoter regions in a variety of genes. Subunit A associates with a tight dimer composed of the B and C subunits, resulting in a trimer that binds to DNA with high specificity and affinity. The sequence specific interactions of the complex are made by the A subunit, suggesting a role as the regulatory subunit. In addition, there is evidence of post-transcriptional regulation in this gene product, either by protein degradation or control of translation. Further regulation is represented by alternative splicing in the glutamine-rich activation domain, with clear tissue-specific preferences for the two isoforms. [provided by RefSeq, Jul 2008] (NCBI Entrez Gene Database, 4800)

Link: http://www.ncbi.nlm.nih.gov/gene/4800
Set type: interacting protein
Association: protein-protein associations by co-occurrence of proteins in complexes recovered using IP-MS
Measurement: protein complex by immuno-precipitation followed by mass spectrometry

Genes (21):
CMTR1, EXOSC3, CBR1, CTSD, ERH, MYL12B, SARS1, FAM124B, SUB1, H2BC13, BRCC3, PTBP3, TRA2A, MTA3, CFAP61, H2AC14, SERPINA10, PICK1, ZBTB11, MTHFS, PSMB8
